Set: dilated gallbladder
Species: Mus musculus (genes given as human orthologs)
Database: Harmonizome dataset MPO Gene-Phenotype Associations
Description: abnormal distention of the gall bladder due to accumulation of fluid or bile (Mammalian Phenotype Ontology, MP_0009343)
Link: http://www.informatics.jax.org/searches/Phat.cgi?id=MP:0009343
Set type: phenotype
Association: gene-phenotype associations from phenotyping studies of knockout mice
Measurement: association by various assays depending on phenotype

Genes (7):
ARL3, BICC1, CCKAR, CFTR, CHUK, GUCY1B1, THBS1
